Organism: Homo sapiens
Source: DSigDB
Evidence: ChEMBL activity

Targets (4):
- CYP1A2 (cytochrome P450 family 1 subfamily A member 2)
- CYP2D6 (cytochrome P450 family 2 subfamily D member 6 (gene/pseudogene))
- CYP2C9 (cytochrome P450 family 2 subfamily C member 9)
- CYP3A4 (cytochrome P450 family 3 subfamily A member 4)

Compound: hyoscyamine
